microRNA set: FZD10-AS1
Species: Homo sapiens
Database: miEAA, NPInter precursor

microRNAs (2):
- hsa-mir-107
- hsa-mir-448
